Organism: Mus musculus
Source: Institute of Bioinformatics, Enrichment Map gene sets
Note: members projected from human orthologs

Genes (161):
Foxo1, Hoxa9, Ptk2, Pml, Vdr, Sparc, Hnf4a, Ncoa1, Smad6, Mef2c, Prkar2a, Skp1, Nfyc, Myc, Tab1, Stambpl1, Daxx, Zeb1, Mapk8, Jund, Stk11, Ctnnb1, Cdkn1a, Cul1, Ski,
Mef2a, Tgfbr3, Snx4, Eng, Fzr1, Dynlrb2, Smurf2, Mapk3, Junb, Crebbp, Cdk1, Eid2, Prkar1b, Anapc2, E2f5, Sp1, Anapc7, Cav1, Map4k1, Irf2bp1, Skil, Cd44, Ets1, Cdk2, Ar,
Cdc25a, Pik3r1, Mapk14, Cops5, Nfya, Rb1, Runx2, Nme1, Pik3r2, Tgfbr2, Bcar1, Fosb, Strap, Esr1, Ep300, Pdk1, Ctcf, Cdk4, Nup214, Dynlrb1, Jun, Tgfb1, Zfyve9, Cited1, Anapc5,
Snx2, Wwtr1, Ppp2r2a, Hspa8, Crk, Foxh1, Xpo4, Sptbn1, Pxn, Kpnb1, Kat2b, Cdc16, Tgif1, Trap1, Smad4, Map2k6, Pard6a, Smad2, Cdk6, Cdc23, Map3k7, Prkcg, Foxo4, Atf2, Hgs,
Dab2, Anapc10, Nfyb, Vps39, Cdc27, Tfdp1, Eif3i, Snip1, Rhoa, Ewsr1, Nup153, Map2k3, Xpo1, Btrc, Ccnd1, Fkbp1a, Akt1, Tgfb2, Anapc1, Rock1, Foxo3, Brca1, Trp53, Pja1, Ing2,
Tgfbr1, Rbx1, Fnta, Smad7, Mapk1, Tgfb3, E2f4, Snx1, Arrb2, Lef1, Ube2d1, Ccnb2, Hdac1, Rbl1, Smad3, Zfyve16, Snx6, Sdc2, Rbl2, Anapc4, Fos, Stk11ip, Sox9, Trp73, Prkcb,
Zeb2, Tfdp2, Ppm1a, Prkcd, Yap1, Ccne1, Smurf1, Atf3, Dcp1a, Ap2b1, Ube2d3

Pathway: TGF_beta_Receptor
